GO term: regulation of cilium beat frequency involved in ciliary motility
Species: Danio rerio
Database: Gene Ontology annotations
Description: Any process that modulates the frequency of cilium beating involved in ciliary motility.
Identifier: GO:0060296
Parent terms: is a regulation of cilium beat frequency; is a regulation of cilium movement involved in cell motility; is a regulation of biological quality
Aspect: biological process
Evidence codes: IMP mutant phenotype; ISS sequence or structural similarity

Genes annotated directly (4):
- cfap20 (cilia and flagella associated protein 20): involved in, ISS
- foxj1a (forkhead box J1a): acts upstream of or within, IMP PMID:20937855
- gle1 (GLE1 RNA export mediator): involved in, IMP PMID:28035044
- ttll6 (tubulin tyrosine ligase-like family, member 6): involved in, ISS
